microRNA set: PPOX
Species: Homo sapiens
Database: miEAA, NPInter mature

microRNAs (10):
hsa-miR-183-3p, hsa-miR-187-3p, hsa-miR-214-3p, hsa-miR-217-5p, hsa-miR-423-3p, hsa-miR-4302, hsa-miR-509-3-5p, hsa-miR-509-3p, hsa-miR-548v, hsa-miR-761
